Organism: Homo sapiens
Source: Human Phenotype Ontology gene annotations

Genes with this phenotype in their diseases (1):
- POR (cytochrome p450 oxidoreductase): Congenital adrenal hyperplasia due to cytochrome P450 oxidoreductase deficiency (ORPHA:95699, occasional)

Further genes annotated to more specific terms (20):
BGN, BPNT2, COG4, COL9A1, COL9A2, COL9A3, CPLX1, CTBP1, FGFRL1, GPX4, IHH, LETM1, NPR3, NSD2, PCNT, PDE4D, PRKAR1A, RPS6KA3, SALL1, WHCR

Phenotype: Abnormal metacarpal epiphysis morphology
Identifier: HP:0005913
Synonyms: Abnormality of end part of long bone of hand; Abnormality of metacarpal epiphyses
Parent terms: is a Abnormal metacarpal morphology; is a Abnormal hand epiphysis morphology
Child terms with annotated genes: Cone-shaped metacarpal epiphyses (5); Broad metacarpal epiphyses (1); Fragmented metacarpal epiphysis (3); Irregular epiphyses of the metacarpals (1); Metacarpal pseudoepiphysis (11); Abnormality of the epiphysis of the 1st metacarpal (2)
